Transcription factor: ZIC4 (Zic family zinc finger 4)
Species: Homo sapiens
Database: ChEA3 tissue library, colon
Content: genes co-expressed with the factor in samples of this tissue

Co-expressed genes (300):
PAX3, GSX2, ZIC3, PAX7, RP11-216N14.5, LBX1, SLC32A1, GDF3, MEGF10, CACNG7, ROBO3, TUBA1A, TRAPPC13P1, UNCX, SOX3, GPR50, PHF21B, PTF1A, IGLON5, DCX, TTYH1, SCRT1, HES5, CELF3, SCRT2,
IRX1, TUBB2B, TMSB15A, PDZD4, TKTL1, SEMA5B, MAGEL2, FGFBP3, NKAIN1, PLPPR3, SLC6A5, FNDC5, LRRC4B, BTBD17, STMN4, GPR173, GPC2, DPYSL4, CCDC140, VANGL2, NHLH1, ELAVL3, NKAIN4, SLC17A6, CRYGEP,
ADGRA1, TAGLN3, TMEM196, CNTFR, CRYGC, FAM181A, PTPRZ1, MAP6, CRB2, GDAP1L1, SLC7A3, DCC, CRYGFP, MAGED4B, IGFBPL1, GAD2, NSG2, ZIC1, CELSR2, WNT7B, CRMP1, CRYGD, ARK2C, FABP7, SYT4,
NUDT10, CNTN2, SDK2, ST8SIA2, HOXC10, ACTL6B, GNG3, MSI1, APLP1, CAMKV, SEPTIN3, DPYSL5, P2RX3, WNT7A, SCUBE2, PLP1, NEUROG2, RHBDL3, SLITRK1, RCOR2, TMEM151B, PAX6, SPSB4, KIF1A, BSN,
GAP43, NEUROD4, POU4F1, PCBP4, SOX1, CCDC184, MAP2, RFX4, KIF5C, RP11-546B8.6, CHRNA4, STMN2, IGDCC3, POU3F3, BEX1, GPM6B, NCAN, FBLL1, SYT2, PCDH8, MGAT5B, LAMP5, CRABP1, NHLH2, NCAM1,
KIF5A, CCDC160, MLLT11, TMEM185AP1, CENPVL1, RP11-141O19.1, CERS1, APC2, NACAD, ATP1A3, SLIT1, TFAP2B, MEX3A, PIANP, RND2, SBK1, C6orf118, ARHGAP33, INA, LRRN1, CTSLP4, SOX2, MAGED4, POU3F2, ASTN1,
HDAC6, RGMA, PAK3, EFNB3, MYT1, LRRC55, NEUROG1, STOX2, DLL3, FIMP1, ZNF423, BRSK1, ZDHHC22, NES, SYT11, RGS8, AFF2, RAB6B, ELAVL4, SALL2, SALL1, IRX3, FEZ1, GDI1, FAM219A,
DISP3, RIMS3, ANOS1, KRTAP21-1, NUDT11, XKR7, CTNND2, FAM131B, SHISA7, KCNC1, SMOC1, EPHA3, SRRM4, PNMA8A, NAP1L3, FZD10, PJA1, GRIA2, EPHB1, LLGL1, LHX5, HOXB1, NLGN3, CNIH2, TLCD3B,
RTL5, OR4A11P, OR7E101P, MAGED1, BRSK2, LL0XNC01-240C2.1, FGD1, ADD2, DNER, TUBB3, ROBO2, TAFA5, RAB3C, MEIS3, MAPK8IP2, DLG4, EFS, RP3-403A15.5, WASF3, ASIC4, CADM4, GAREM2, RPL10, PTPRS, CACNG4,
DMRTC1B, KLHDC8A, GAL3ST3, PCDHGB6, PRR36, KRTAP10-7, TTBK1, ATCAY, L1CAM, MRPL9P1, PPP1R17, ZMYM3, MSANTD3-TMEFF1, CSPG5, ANKRD6, PAX2, NREP, C1QL4, PRDM13, DRD2, TH, PPFIA4, ARNT2, SLC1A2, ENO2,
TUBB4A, C14orf132, KIF3C, HS6ST1, CDH4, MAGED2, KLHL1, CLCN4, ADCYAP1R1, PABPC1L2B, B4GALNT4, INSM1, NPAS3, CSRNP3, FAM181B, STX1B, DNAJB5, CASKIN1, SYP, ADGRB2, SV2A, AC009336.19, CPXM1, MTCL3, SRGAP3,
GUCA1A, GRID2, SLC35F1, SMIM10L2A, IRX5, AC104131.1, BOC, NLGN2, GRM2, TCEAL7, CENPVL3, NYAP1, LINGO1, PNMA6A, ST8SIA3, FRMPD3, ABAT, FAM171A2, PHC1P1, TUBB, PNMA2, CELSR3, NEFL, MCHR1, CASTOR3P
